pseudouridine synthesis
Candida parapsilosis CDC317, Gene Ontology annotations

The intramolecular conversion of uridine to pseudouridine within an RNA molecule.

Identifier: GO:0001522
Synonyms: pseudouridylation
Parent terms: is a RNA modification
Aspect: biological process
Evidence codes: IEA electronic annotation

Genes annotated directly: acts upstream of or within, IEA (10):
CPAR2_202230, CPAR2_208710, CPAR2_212590, CPAR2_303420, CPAR2_501740, CPAR2_601440, GAR1, NOP10, PUS4, PUS7
